Relations of Homo sapiens ZG16 in curated interaction databases, through Pathway Commons

ZG16 interacts with ASPH (IntAct/BioGRID) [PMID 32296183]; CTNNA3 (IntAct/BioGRID) [PMID 32296183]; GLYCTK (IntAct/BioGRID) [PMID 32296183]; KCNIP3 (IntAct/BioGRID) [PMID 32296183]; PUF60 (IntAct/BioGRID) [PMID 25416956, 32296183]; SGTA (IntAct/BioGRID/HPRD) [PMID 16189514, 25416956, 32296183]; SGTB (IntAct/BioGRID) [PMID 32296183]; UBE2I (BioGRID) [PMID 32296183]; UBQLN1 (IntAct/BioGRID/HPRD) [PMID 16713569, 25416956, 32296183]; UBQLN2 (IntAct/BioGRID) [PMID 32296183]; UBQLN4 (IntAct/BioGRID/HPRD) [PMID 16713569].